Organism: Bos taurus
Source: Gene Ontology annotations
Aspect: biological process
Evidence codes: IBA biological aspect of ancestor; IEA electronic annotation; ISS sequence or structural similarity

Genes annotated directly (7):
- BCAS1 (brain enriched myelin associated protein 1): involved in, IBA; IEA
- CNTNAP1 (contactin associated protein 1): involved in, IBA; IEA
- EIF2B2 (eukaryotic translation initiation factor 2B subunit beta): involved in, ISS
- EIF2B4 (eukaryotic translation initiation factor 2B subunit delta): involved in, IEA; ISS
- MPZ (myelin protein zero): involved in, ISS; IBA
- PLP1 (proteolipid protein 1): involved in, ISS
- TMEM163 (transmembrane protein 163): involved in, ISS; IEA

Genes annotated directly: involved in, IEA (13):
ADGRG6 MAPK3 SLC8A3 RAF1 ACER3 HRAS CNTN1 TNFRSF21 OLIG2 MAG EIF2B5 SELENOI GRB2

Genes annotated directly: involved in, IBA (7):
MAL MBP MAL2 LOC617833 CMTM8 GAL3ST1 PLLP

Further genes annotated to more specific terms (21):
- MYRF (myelin regulatory factor)
- PI4KA (phosphatidylinositol 4-kinase alpha)
- ABCD2 (ATP binding cassette subfamily D member 2)
- TENM4 (teneurin transmembrane protein 4)
- PRX (periaxin)
- DEGS1 (delta 4-desaturase, sphingolipid 1)
- DAG1 (dystroglycan 1)
- ARHGEF10 (Rho guanine nucleotide exchange factor 10)
- B4GALT6 (beta-1,4-galactosyltransferase 6)
- TPPP (tubulin polymerization promoting protein)
- CD9 (CD9 molecule)
- NCMAP (non-compact myelin associated protein)
- SOD1 (superoxide dismutase 1)
- CADM4 (cell adhesion molecule 4)
- MYOC (myocilin)
- MIOS (meiosis regulator for oocyte development)
- SOX10 (SRY-box transcription factor 10)
- NDRG1 (N-myc downstream regulated 1)
- SIRT2 (sirtuin 2)
- PMP22 (peripheral myelin protein 22)
- FA2H (fatty acid 2-hydroxylase)

GO term: myelination
The process in which myelin sheaths are formed and maintained around neurons. Oligodendrocytes in the brain and spinal cord and Schwann cells in the peripheral nervous system wrap axons with compact layers of their plasma membrane. Adjacent myelin segments are separated by a non-myelinated stretch of axon called a node of Ranvier.
Identifier: GO:0042552
Parent terms: is a axon ensheathment
Child terms with annotated genes: central nervous system myelination (11); myelination in peripheral nervous system (11); myelin assembly (9); myelin maintenance (7)
